TG(20:3(5Z,8Z,11Z)/24:1(15Z)/18:3(9Z,12Z,15Z))
Homo sapiens, Harmonizome dataset HMDB Metabolites of Enzymes

Link: http://www.hmdb.ca/metabolites/HMDB51132
Set type: metabolite
Association: protein-metabolite associations by manual literature curation
Measurement: association by literature curation

Genes (34):
- APOA1 (apolipoprotein A1)
- APOA4 (apolipoprotein A4)
- APOA5 (apolipoprotein A5)
- APOB (apolipoprotein B)
- APOC3 (apolipoprotein C3)
- APOE (apolipoprotein E)
- CD36 (CD36 molecule (CD36 blood group))
- CEL (carboxyl ester lipase)
- CES1 (carboxylesterase 1)
- CETP (cholesteryl ester transfer protein)
- CPT1A (carnitine palmitoyltransferase 1A)
- CPT1B (carnitine palmitoyltransferase 1B)
- CPT2 (carnitine palmitoyltransferase 2)
- DGAT1 (diacylglycerol O-acyltransferase 1)
- DGAT2 (diacylglycerol O-acyltransferase 2)
- LIPA (lipase A, lysosomal acid type)
- LIPC (lipase C, hepatic type)
- LIPE (lipase E, hormone sensitive type)
- LIPF (lipase F, gastric type)
- LIPG (lipase G, endothelial type)
- LPL (lipoprotein lipase)
- MGLL (monoglyceride lipase)
- MOGAT1 (monoacylglycerol O-acyltransferase 1)
- MOGAT2 (monoacylglycerol O-acyltransferase 2)
- MOGAT3 (monoacylglycerol O-acyltransferase 3)
- MTTP (microsomal triglyceride transfer protein)
- P4HB (prolyl 4-hydroxylase subunit beta)
- PLB1 (phospholipase B1)
- PNLIP (pancreatic lipase)
- PNLIPRP1 (pancreatic lipase related protein 1)
- PNLIPRP2 (pancreatic lipase related protein 2 (gene/pseudogene))
- PNPLA3 (patatin like domain 3, 1-acylglycerol-3-phosphate O-acyltransferase)
- PNPLA4 (patatin like domain 4, phospholipase and triacylglycerol lipase)
- SLC27A1 (solute carrier family 27 member 1)
